Organism: Homo sapiens
Source: Human Phenotype Ontology gene annotations

Genes with this phenotype in their diseases (3):
- COL7A1 (collagen type VII alpha 1 chain): Localized dystrophic epidermolysis bullosa, acral form (ORPHA:158673, frequent)
- PEPD (peptidase D): prolidase deficiency (OMIM:170100); Prolidase deficiency (ORPHA:742, very frequent)
- FOXP3 (forkhead box P3): Immune dysregulation-polyendocrinopathy-enteropathy-X-linked syndrome (ORPHA:37042, frequent)

Phenotype: Crusting erythematous dermatitis
Identifier: HP:0007473
Parent terms: is a Inflammatory abnormality of the skin
